mannan polymerase II complex
Candida albicans SC5314, Gene Ontology annotations

A complex with alpha-(1->6)-mannosyltransferase activity, located in the cis Golgi membrane; adds mannan to N-linked glycans on proteins as part of the elongation of alpha 1,6-linked Man backbone. In S. cerevisiae, contains Mnn9p, Anp1p, Mnn10p, Mnn11p, and Hoc1p.

Identifier: GO:0140497
Parent terms: is a mannan polymerase complex
Aspect: cellular component
Evidence codes: IEA electronic annotation

Genes annotated directly (2):
- ANP1 (Anp1p): part of, IEA
- MNN9 (mannosyltransferase complex subunit): part of, IEA
